FOXS1 (Homo sapiens): relations recorded in curated interaction databases

FOXS1 interacts with ABCB7 (IntAct/BioGRID) [PMID 25609649]; ACOX1 (IntAct/BioGRID) [PMID 26186194, 28514442, 33961781]; ADAR (IntAct/BioGRID) [PMID 25609649]; ADNP (IntAct/BioGRID) [PMID 25609649]; AKAP8 (IntAct/BioGRID) [PMID 25609649]; ANAPC7 (IntAct/BioGRID) [PMID 25609649]; APP (BioGRID) [PMID 21832049]; ARL8B (IntAct/BioGRID) [PMID 25609649]; BARX1 (IntAct/BioGRID) [PMID 25609649]; BMI1 (IntAct/BioGRID) [PMID 20211142]; CMSS1 (IntAct/BioGRID) [PMID 25609649]; COPG1 (IntAct/BioGRID) [PMID 25609649]; CTBP2 (IntAct/BioGRID) [PMID 25609649]; DCAKD (IntAct/BioGRID) [PMID 25609649]; DDX39A (IntAct/BioGRID) [PMID 25609649]; DNAJC9 (IntAct/BioGRID) [PMID 25609649]; ERAL1 (IntAct/BioGRID) [PMID 25609649]; FOXC1 (IntAct/BioGRID) [PMID 25609649]; FUBP3 (IntAct/BioGRID) [PMID 25609649]; FXR1 (IntAct/BioGRID) [PMID 25609649]; GADD45GIP1 (IntAct/BioGRID) [PMID 25609649]; GAPDHS (BioGRID) [PMID 33961781]; GATAD2B (IntAct/BioGRID) [PMID 25609649]; GK (IntAct/BioGRID) [PMID 25609649]; GLB1 (BioGRID) [PMID 33961781].
FOXS1 interacts with GTF3C2 (IntAct/BioGRID) [PMID 25609649]; GTF3C3 (IntAct/BioGRID) [PMID 25609649]; GTF3C4 (IntAct/BioGRID) [PMID 25609649]; GTF3C5 (IntAct/BioGRID) [PMID 25609649]; HDAC2 (IntAct/BioGRID) [PMID 25609649]; HNRNPUL2 (IntAct/BioGRID) [PMID 25609649]; HOXB13 (IntAct/BioGRID) [PMID 25609649]; HOXB9 (IntAct/BioGRID) [PMID 25609649]; HOXC13 (IntAct/BioGRID) [PMID 25609649]; HOXD13 (BioGRID) [PMID 25609649]; HSPA2 (BioGRID) [PMID 33961781]; IARS2 (IntAct/BioGRID) [PMID 25609649]; KBTBD6 (BioGRID) [PMID 26186194]; LENG9 (IntAct/BioGRID) [PMID 25609649]; LRWD1 (IntAct/BioGRID) [PMID 25609649]; MAGT1 (IntAct/BioGRID) [PMID 25609649]; MAP2K3 (IntAct/BioGRID) [PMID 25609649]; METTL13 (IntAct/BioGRID) [PMID 25609649]; MIPEP (IntAct/BioGRID) [PMID 26186194, 28514442, 33961781]; MMS19 (IntAct/BioGRID) [PMID 25609649]; MRPL3 (IntAct/BioGRID) [PMID 25609649]; MRPL38 (IntAct/BioGRID) [PMID 25609649]; MRPL45 (IntAct/BioGRID) [PMID 25609649]; MTPAP (IntAct/BioGRID) [PMID 25609649]; NOP14 (IntAct/BioGRID) [PMID 25609649].
FOXS1 interacts with NR2F1 (IntAct/BioGRID) [PMID 25609649]; ORC2 (IntAct/BioGRID) [PMID 25609649]; P4HA1 (IntAct/BioGRID) [PMID 25609649]; PBX2 (IntAct/BioGRID) [PMID 25609649]; PLEKHA4 (BioGRID) [PMID 31091453]; POU2F1 (IntAct/BioGRID) [PMID 25609649]; POU2F2 (IntAct/BioGRID) [PMID 25609649]; PPP2CA (IntAct/BioGRID) [PMID 26186194, 28514442, 33961781]; PPP2R1A (BioGRID) [PMID 33961781]; PPP2R1B (IntAct/BioGRID) [PMID 26186194, 28514442, 33961781]; PPP2R2A (BioGRID) [PMID 33961781]; PPP2R2D (IntAct/BioGRID) [PMID 26186194, 28514442, 33961781]; PRPF39 (IntAct/BioGRID) [PMID 25609649]; PSME3IP1 (BioGRID) [PMID 33961781]; PSMG3 (BioGRID) [PMID 33961781]; RALY (IntAct/BioGRID) [PMID 25609649]; RBMX (IntAct/BioGRID) [PMID 25609649]; RBPMS (IntAct/BioGRID/HPRD) [PMID 16189514, 29892012]; RRAS2 (IntAct/BioGRID) [PMID 25609649]; RTCA (IntAct/BioGRID) [PMID 25609649]; SATB1 (IntAct/BioGRID) [PMID 25609649]; SATB2 (IntAct/BioGRID) [PMID 25609649]; SMARCA5 (IntAct/BioGRID) [PMID 25609649]; SMC2 (IntAct/BioGRID) [PMID 25609649]; TAF9 (BioGRID) [PMID 25609649].
FOXS1 interacts with TOR3A (IntAct/BioGRID) [PMID 25609649]; TP53 (IntAct/BioGRID) [PMID 25609649]; TRMT2A (IntAct/BioGRID) [PMID 25609649]; UFL1 (IntAct/BioGRID) [PMID 25609649]; UQCRFS1 (IntAct/BioGRID) [PMID 25609649]; WDHD1 (IntAct/BioGRID) [PMID 25609649]; WDR18 (IntAct/BioGRID) [PMID 25609649]; WDR55 (IntAct/BioGRID) [PMID 25609649]; ZFR (IntAct/BioGRID) [PMID 25609649]; ZNF598 (IntAct/BioGRID) [PMID 25609649].